Factor: ZNF528 (zinc finger protein 528)
Organism: Homo sapiens
Source: GTRD 20.06
Method: at least one ChIP-seq meta-cluster of the factor in the promoter, -1000 to +100 bp from the transcription start site

Bound genes (894):
ZNF610, FGD3, TP53I3, RNU6-1137P, SAE1, TMX2, AC092944.1, NR2F2, AL162311.3, CCAR2, PHAF1, SHISAL2B, PCLAF, ENSG00000259843, ITGA7, KDM4C, SREBF1, ATAD3A, TACO1, JPH1, CROCC2, MAML3, PDXDC1, ENSG00000188280, TADA1,
ZNF8-ERVK3-1, ENSG00000248925, STUM, TUBA4A, PLA2G4C, PSMF1, C19orf12, ANKRD11, LOC101928532, TSEN34, CCDC32, CLDN14, ERCC8, LINC01703, ENPP3, THUMPD1, SYNCRIP, NHSL1, NCOR2, IBA57, CEP162, FLJ30679, PPM1L, SULT2B1, MIR100HG,
ZSCAN26, TRIP6, AP001107.5, AIDA, GULP1, PC, ENSG00000233396, AC005332.4, SATB1, TNS1, PEX11A, WDR59, TMX2-CTNND1, CYP4A11, ZNF680, ADNP, PDCD6, ENSG00000218173, LOC124902847, UVRAG, EPCAM, HMGXB3, DENND6A-DT, EPHA3, RBM4B,
WFDC21P, ZNF182, SNRPD1, MCOLN1, STX4, EHD4-AS1, FASTKD2, GNRHR2, BLOC1S1, SVOP, GTF2H5, NAPG, OR1X5P, GET4, CAPG, ENSG00000260101, CCBE1, KRTAP9-6, ENSG00000270316, BTBD10, ADGRL1, PLA2G4E, COX20, EIF4H, RBM39,
HSD17B12, WASHC2A, FRMD3, LINC01089, TNPO3P1, SLC35F6, RBM15-AS1, ENSG00000237126, CCDC87, RNVU1-28, WASHC2FP, CDK11A, POLR2F-AS1, HFM1, KMT2A, BIN1, POPDC1-AS1, ADCYAP1R1, ENSG00000256155, TRAM1L1, MTHFR, FRY, DHFR, AC245014.3, LMF1,
CSE1L-DT, PRPF40B, ENSG00000256861, ZSCAN5A, WDR62, ALG10B, PDCD2, ZNF321P, CD7, DVL2, GARIN5A, ZFYVE26, GBA1, HEXA, RPH3AL, ZC3H11A, ELAPOR2, ZBED5-AS1, Z95114.4, CFDP1, LDLRAP1, HTR3A, TEF, RABEPK, TRIP4,
ANKRD50, DPY19L2P1, AC068205.2, UGGT2, TM7SF3, LINC02846, RAG1, GLUD1P2, HGFAC, ANKRD36, NUDT11, NDUFB5, KCNQ2, BORCS7, ENSG00000272438, TATDN1, EFCAB10, DNM1L, NOSIP, SLC11A2, NR4A1, MYO5A, LRRN2, ART3, PCBP4,
SH3GL2, PRNP, PIP4K2C, ZNF582-DT, CLPB, ZNF143, WDR87BP, AC011773.1, PLCXD1, PDIA5, DDX11L5, ENSG00000224505, SH3BP2, SULT1A2, AC006116.9, MDH2, COMMD4, MOB1A, RNU1-1, ENSG00000259577, MBOAT7, HNRNPK, LY6K, ENSG00000280852, PRRG2,
SERPINI1, NCAM1, TSR3, ENSG00000233246, SPOCD1, HINFP, ENSG00000256566, UQCC6, ATP4A, TRIM36, SNRPA, PPP1R3D, FCHO1, C19orf81, TRIM28, RBKS, HUS1, NICOL1, ENSG00000282501, ANKRD20A5P, SLC40A1, FLRT3, SOX9-AS1, PRDX3, BZW1,
RRP9, HACL2, MED20, PARP2, RNF181, COMMD2, AP001267.2, SPRED1, CARD8, LINC01010, DNAJB5, LOC124903629, HTR5A, KCNQ1, FASTKD4, HMGB1, PLSCR1, NDUFB7, RPPH1, HSD11B1L, SNORA26, CERS6-AS1, ENSG00000225511, CCDC34, ENY2,
ENSG00000158169, TNFAIP3, ENSG00000272762, BPIFB1, ATL2, COMMD9, FAM21EP, TGFB1I1, HSPB2, ACTR8, TSC2, BYSL, RIMS1, ENSG00000278966, ABI2, THAP8, DIP2A, RPUSD3, CENPA, PRKCG, WDR18, ARFIP1, LOC100422399, ENSG00000260341, ERI2,
SIK2, ENSG00000238221, AC018558.2, LINS1, METTL25, ENSG00000169093, AC010326.3, MIR1302-3, ENSG00000239969, MRPL27, ENSG00000215905, PARP3, Y_RNA, SLEAR, YAP1, LRRC37A5P, CDK20, CCDC59, CCDC9, HNRNPF, WASHC2C, PNKP, RELB, FKBP8, HOXB9,
ENSG00000225715, GFOD2, IBA57-DT, MED28-DT, ENSG00000230021, NEMP1, ZNF528, FRMD4B, RN7SL525P, AL358790.1, PGAM5, MED19, NBPF12, ERCC1, ENSG00000272259, IGLV7-46, NUDCD3, ZNF57, ZNF470, ENSG00000274381, IQSEC1, ENSG00000249494, PHF3, ENSG00000260209, BAG6,
PCSK6-AS1, RPS6KB1, USP19, VAC14, TRIB2, GUSBP2, MRPS31, ENSG00000225591, ELK1, FNDC3A, MINDY3, ZNF551, L3MBTL1, APBB2, ACBD7, EXD2, HOXB5, RCBTB2, LATS2, PIAS4, WDR12, AC147067.1, LOC105369147, TNK2, CCDC107,
PVALEF, C17orf75, MTCO3P12, DGKD, ZNF875, CLCN3, RGS17, ARHGEF12, RBM15, MYMK, TLL2, GTF2IRD1P1, LRP1B, ZNF8, KANSL1, NTHL1, DDX11L10, JUP, AL031665.2, MIOX, MSL3P1, SERF2, NELFA, AC073263.2, RRN3,
AC007991.2, ENSG00000204055, ENSG00000249776, ENSG00000260239, ADRA1A, ZNF8-DT, MED23, GLA, ENSG00000241456, APP, TTC24, TARS3, PICALM, NUDT16-DT, RNU1-6P, CNOT10, ZNF84-DT, EEFSEC, MSH3, CTPS2, TSLIG3B, SCN8A, C12orf42, AC004771.4, ENSG00000197912,
GNAL, LINC02366, EPG5, SPAG17, UBAP2L, RPL37, NDUFAF2, DPY19L4, FAM181B, RHOF, TRAPPC12, ATAD2B, RDUR, ALDH3A2, CCNE2, NEXN, ENSG00000276302, PNPLA6, SLC38A2-AS1, NUDT16, RTRAF, DNAJC12, SEMA4C, STK3, POLR2J3-UPK3BL2,
IL10RA, SPNS1, ANKRD24, RNA5SP146, ENSG00000274430, ENSG00000250666, CLCN6, ENSG00000251301, ZNF7, CYB5B, EXOSC4, AC011474.2, UBE2D3, ENSG00000265342, SEMA6A, IL18R1, RBPJ, GABRB3, SAP18, APTX, PIP4P1, ENSG00000261067, IPO7, SLC6A1, TBL3,
LOC101929408, ENSG00000243287, EMC10, ENSG00000269026, DCTN4, PRORSD1P, HEMK1, DUSP26, ITGB3BP, WDR93, ABCC12, MECP2, ARHGEF2, CCNT1, VTCN1, KIF17, SMG7-AS1, AL137802.2, ATAD2, VPS4B, PDXK, SPACA5, ANKRD12, RBBP5, ENSG00000166984,
ENSG00000234690, ENSG00000261514, LAMTOR1, DMAP1, SDHB, SLC44A1, NDUFAF6, NEK1, RAB5A, RNVU1-14, ENSG00000227790, ENSG00000234789, CARS2, ZFP69B, DPYSL4, EML2, TEFM, ENSG00000170919, MARCHF8, RUBCNL, ENSG00000258957, CLN3, C22orf15, LOC124900339, TRAF6,
VPS33A, HLA-DQB1-AS1, TMEM167B, CLASRP, ANKRD20A8P, BAX, MCM8-AS1, RABGGTB, CAPN10-DT, CTNNA1, MRPS2, SIMC1, DMAC2L, SLC31A2, XKR6, SLC35B4, DNAJC16, HEXIM2, MIF, CHST12, B4GALT4, SLC25A32, ARHGAP22, KAT5, ENSG00000233190,
DCAF13, HEXIM1, ISLR2, RBM4, AC008429.3, CAPN10, SMG7, MAP9, TNPO2, LOC105371757, LOC105377797, PCM1, RNF43, MGA, TCAF1, YAP1-DT, ENSG00000234607, ACTMAP, APEH, LINC00240, ENSG00000255104, MIR4434, AGTRAP, ITGB5, TNNT1,
IDS, ITGA9-AS1, FAM174A-DT, STYXL1, INTS1, CALM1, EMC2, AC008735.2, GCAT, CD200R1, HNF4G, PDCD10, BNC2, DMXL1, SYNE2, LMAN2, LSM2, ENSG00000230731, SPG21, CASP9, SFXN5, PCBP2, EXOC4, DRG2, TOP3B,
DCTN6-DT, MED28, RNVU1-15, TNIP2, LIG4, ENSG00000270726, ZNF542P, WASHC5, STON2, EPN1, RAB12, FCRL5, GRB2, LTAP1, VMA22, MTHFSD, ENSG00000237920, ESD, FAM111A-DT, SLC33A1, VASP, SLC38A2, WDR6, LOC124901355, ABHD14A-ACY1,
ERLIN1, MRPS31P5, HSPA1B, MIR4277, ARRDC1, LINC01392, AP3D1, SGSM1, DANCR, USPL1, NSMCE2, EME1, TMCO1, UPP1, PNRC2, WDPCP, MAPK4, PRKRIP1, ENSG00000258311, RNVU1-4, PEX11B, MNAT1, AC060234.3, SLC35E2B, ENSG00000231933,
ZNF582, TOM1L2, PGK2, ACTR3, ENSG00000255507, DCDC2, RPL7P12, ABHD14B, TCF25, AC104825.1, UBXN2B, AC093010.2, SNAP47, LINC01508, DENND6A, ENSG00000267179, ENSG00000279809, USP47, ZNF83, IMP4, CCNYL1, FAM111A, PHTF2, MTF2, ENSG00000233098,
LINC01116, LAMP1, LRRC37A3, ZNF84, COX16, BAZ2A, LINC00937, PTDSS2, MIR4449, RMI1, EFHB, DRC3, DMTF1, FABP5P3, NAB2, ENSG00000260735, SERAC1, SLX4IP, HDAC4-AS1, TBC1D5, VPS26A, AC012358.3, HCG20, UBR1, RAB3GAP2,
RTF1, ZNF461, JPX, ZNF292, ABHD13, ZNF343, SF3A3, IPO11, AC106028.2, USP42, PLD3, TMEM248, CTSC, TPRA1, MRPL38, JMJD4, CRYAB, CISD2, LMBRD1, MCCC1, QTGAL, BZW1-AS1, ENSG00000276784, ENSG00000243295, CD96,
ZNF789, PINK1, ENSG00000260729, OXSR1, UBE2E1, KIAA0513, NOSTRIN, GTF2B, IDH3A, TNPO1P2, GARS1, C1QTNF12, PCDHA7, AC133550.2, TLN2, ORAI1, ADD2, GSTA4, CIT, ALG1, MIR3148, NUDCD1, CLSTN1, AC090679.2, ZNF233,
PLTP, ENSG00000257767, ZNF148, CCNC, ENSG00000244153, ADAP2, HEXA-AS1, LUM, RAPGEF2, FOXK2, ENSG00000260123, HNRNPH2, IDO1, TMEM60, AOPEP, ENSG00000227775, SACM1L, CALCRL, BROX, MTHFD2, TMEM167B-DT, HEMK2, SPG11, YKT6, METTL5,
AC025048.1, ENSG00000281941, TVP23B, DENND4C, ZNF512B, PCYT2, PHF19, RC3H2, ZNF286A, TRAJ23, BPTF, ZBED5, PAK1, ENSG00000261832, STX3, ADPRS, RGMB, AL121944.1, SPAG7, MORC2, NEDD4L, SPECC1P2, ZNF286B, CARF, NCAM1-AS2,
PLEKHM3, MMEL1, DNAJA1, GOLGA3, QRFPR, VAMP7, INTS5, KMT2C, BNIP2, DNAJC25, ZBED6, HDAC4, RNA5SP283, AC007656.2, PHC2, ENSG00000177418, ZFAND1, ZFP30, MAP3K5, LTBP4, TFPT, BAIAP2, CIB2, GNPTG, ZNF493,
SAMD7, STOX1, TPRKB, ZNF136, ARSA, C19orf47, AL352984.1, IGFL4, P2RX6, SPANXB1, POFUT3, MDH1B, B4GALT6, SLC2A13, AL022313.2, MAFA, ENSG00000235010, ZC3H14, AL162384.1, ENSG00000246877, FRA10AC1, AC124944.1, ENSG00000270969, ENSG00000280331, ANKRD36C,
ENSG00000249069, CEP128, AFTPH, RIMOC1, KLHDC1, ENSG00000196826, ENSG00000277602, BRD1, ZFP64, LBR, CPSF6, NBN, AC245014.1, CACNG7, ADGRB2, RAB3IL1, CRLS1, LINC01399, CABLES2, MEMO1, REXO5, AC138466.1, AC110769.2, GEN1, CCS,
ENSG00000159216, EFCAB7, MKNK2, NSFL1C, COL5A1, AC007637.1, PTPRD, CRYL1, PRPF31, AC005392.3, PIERCE1, LINC01893, PCDHAC1, PDK3, DNAJC25-GNG10, TPT1, ZZEF1, PKNOX1, GDAP1, CEP78, ENSG00000254929, DHDH, OBSCN-AS1, CFAP61, FDXR,
BPHL, CHAF1A, ENSG00000224157, DMTF1-AS1, NDUFAF1, CTNNA1-AS1, CEP68, ZNF165, UBAP1, ZNF564, BTNL12P, FBXO44, NCAPG, ITM2C, MYO1B, RPS23P9, RNU6-657P, CHMP4C, LINC02724
